Gene group: MicroRNA MIR548 family
Species: Homo sapiens
Database: HGNC gene groups
Description: References: PMID:23091353.
Identifier: HGNC group 1806
Parent terms: subgroup of MicroRNAs (MIR)

Members (74):
- MIR548A1 (microRNA 548a-1)
- MIR548A2 (microRNA 548a-2)
- MIR548A3 (microRNA 548a-3)
- MIR548AA1 (microRNA 548aa-1)
- MIR548AA2 (microRNA 548aa-2)
- MIR548AB (microRNA 548ab)
- MIR548AC (microRNA 548ac)
- MIR548AD (microRNA 548ad)
- MIR548AE1 (microRNA 548ae-1)
- MIR548AE2 (microRNA 548ae-2)
- MIR548AG1 (microRNA 548ag-1)
- MIR548AG2 (microRNA 548ag-2)
- MIR548AH (microRNA 548ah)
- MIR548AI (microRNA 548ai)
- MIR548AJ1 (microRNA 548aj-1)
- MIR548AJ2 (microRNA 548aj-2)
- MIR548AK (microRNA 548ak)
- MIR548AL (microRNA 548al)
- MIR548AM (microRNA 548am)
- MIR548AN (microRNA 548an)
- MIR548AO (microRNA 548ao)
- MIR548AP (microRNA 548ap)
- MIR548AQ (microRNA 548aq)
- MIR548AR (microRNA 548ar)
- MIR548AS (microRNA 548as)
- MIR548AT (microRNA 548at)
- MIR548AU (microRNA 548au)
- MIR548AV (microRNA 548av)
- MIR548AW (microRNA 548aw)
- MIR548AX (microRNA 548ax)
- MIR548AY (microRNA 548ay)
- MIR548AZ (microRNA 548az)
- MIR548B (microRNA 548b)
- MIR548BA (microRNA 548ba)
- MIR548BB (microRNA 548bb)
- MIR548C (microRNA 548c)
- MIR548D1 (microRNA 548d-1)
- MIR548D2 (microRNA 548d-2)
- MIR548E (microRNA 548e)
- MIR548F1 (microRNA 548f-1)
- MIR548F2 (microRNA 548f-2)
- MIR548F3 (microRNA 548f-3)
- MIR548F4 (microRNA 548f-4)
- MIR548F5 (microRNA 548f-5)
- MIR548G (microRNA 548g)
- MIR548H1 (microRNA 548h-1)
- MIR548H2 (microRNA 548h-2)
- MIR548H3 (microRNA 548h-3)
- MIR548H4 (microRNA 548h-4)
- MIR548H5 (microRNA 548h-5)
- MIR548I1 (microRNA 548i-1)
- MIR548I2 (microRNA 548i-2)
- MIR548I3 (microRNA 548i-3)
- MIR548I4 (microRNA 548i-4)
- MIR548J (microRNA 548j)
- MIR548K (microRNA 548k)
- MIR548L (microRNA 548l)
- MIR548M (microRNA 548m)
- MIR548N (microRNA 548n)
- MIR548O2 (microRNA 548o-2)
- MIR548P (microRNA 548p)
- MIR548Q (microRNA 548q)
- MIR548S (microRNA 548s)
- MIR548T (microRNA 548t)
- MIR548U (microRNA 548u)
- MIR548V (microRNA 548v)
- MIR548W (microRNA 548w)
- MIR548X (microRNA 548x)
- MIR548X2 (microRNA 548x-2)
- MIR548Y (microRNA 548y)
- MIR548Z (microRNA 548z)
- MIR570 (microRNA 570)
- MIR579 (microRNA 579)
- MIR603 (microRNA 603)
